diphosphoinositol polyphosphate catabolic process
Saccharomyces cerevisiae S288C, Gene Ontology annotations

The chemical reactions and pathways resulting in the breakdown of a diphosphoinositol polyphosphate, 1,2,3,4,5,6-cyclohexanehexol with one or more diphosphate groups and multiple monophosphate groups attached.

Identifier: GO:0071544
Synonyms: diphosphoinositol polyphosphate breakdown; diphosphoinositol polyphosphate catabolism; diphosphoinositol polyphosphate degradation
Parent terms: is a diphosphoinositol polyphosphate metabolic process; is a inositol phosphate catabolic process
Aspect: biological process
Evidence codes: IBA biological aspect of ancestor

Genes annotated directly (1):
- DDP1 (polyphosphatase DDP1): involved in, IBA
